Gene list: Lymphocyte Count
Species: Homo sapiens
Database: Enrichr library PhenGenI Association 2021
Set type: genes mapped to variants associated with a trait
Resource: https://www.ncbi.nlm.nih.gov/gap/phegeni

Genes (172):
ABL1, ACOX3, ADAMTS9-AS2, ADARB1, ADGRD1, APOOP5, ARF4P5, ARSB, BDP1P, C1QL2, CCL1, CDH4, CEACAM18, CECR7, CFAP54, CHCHD2P4, CHRM3, CIRSR, CTRB2, CYCSP3, DELEC1, DLEU7, DLGAP1-AS5, DLX2, DOCK1,
EGFLAM, EHD4, EOGT, EPS15L1, EXOC5, F13A1, FAM110D, FAM114A1, FBXO11, FMO1, FSTL5, GALR1, GAS1, GLIS3, GNPATP, GOT2P1, HELT, HLA-C, HMGB1, HSP90AA6P, HTRA3, INSYN2A, ITGA6, KIRREL1, LARP7P4,
LARS2-AS1, LIMD1, LINC00297, LINC00474, LINC01010, LINC01029, LINC01049, LINC01257, LITATS1, LOC100128714, LOC100288866, LOC101927254, LOC101927651, LOC102724140, LOC284294, LRRC7, LSP1P3, MAGI1, MAST4, MIR4455, MIR4790, MIR548AG2, MIR6082, MN1, MRPL50P1,
MRPS21P2, MRPS35P1, MTND2P7, MYO10, NEBL, NEGR1, NGFR, OR7H1P, PCDHGA1, PCDHGA10, PCDHGA11, PCDHGA12, PCDHGA2, PCDHGA3, PCDHGA4, PCDHGA5, PCDHGA6, PCDHGA7, PCDHGA8, PCDHGA9, PCDHGB1, PCDHGB2, PCDHGB3, PCDHGB4, PCDHGB5,
PCDHGB6, PCDHGB7, PCDHGC3, PCDHGC4, PCDHGC5, PDIK1L, PDK1, PEG10, PPARGC1B, PPIAP14, PPM1AP1, PRF1, PRKAA2, PTPRD, PURPL, RAPGEF4-AS1, RNA5SP135, RNA5SP144, RNA5SP264, RNA5SP397, RNA5SP433, RNF32-DT, RNU6-75P, RPL10AP3, RPL15P22,
RPL21P36, RPL23P10, RPL26P31, RPL34P26, RPL39P10, RPL3P3, RPS27AP4, RPS27AP7, RPS29P6, RPS3AP25, RPS4Y1P1, RPS6P13, RPS6P20, RPS6P21, RPSAP20, S100B, SALL3, SGCG, SGMS1, SHH, SLC24A3, SLC36A4, SOX1, ST13P20, STEAP3,
SYNE2, TCF12, TEX29, TMEM132E-DT, TNC, TUSC3, TXNP2, UBE2L5, UNC13C, UNC5C, UNGP2, VN1R18P, VPS13C, WFDC1, YY1P1, ZFAT, ZNF461, ZNF567, ZNF567-DT, ZNF699, ZNF718, ZNF850
